# PD119869

Organism: Homo sapiens
Source: Probes & Drugs

Targets (4):
- HDAC4 (histone deacetylase 4): biochemical pActivity 5.93
- HDAC5 (histone deacetylase 5): biochemical pActivity 5.52
- HDAC7 (histone deacetylase 7): biochemical pActivity 5.89
- HDAC9 (histone deacetylase 9): biochemical pActivity 5.63
